# regulation of cristae formation

Organism: Macaca mulatta
Source: Gene Ontology annotations
Aspect: biological process
Evidence codes: IEA electronic annotation

Any process that modulates the frequency, rate or extent of cristae formation.

Genes annotated directly (1):
- OMA1 (OMA1 zinc metallopeptidase): involved in, IEA

Further genes annotated to more specific terms (3):
- MICU1 (mitochondrial calcium uptake 1)
- ADCK1 (aarF domain containing kinase 1)
- PINK1 (PTEN induced kinase 1)

Identifier: GO:1903850
Parent terms: is a regulation of mitochondrion organization
Regulates: regulates cristae formation
Child terms with annotated genes: positive regulation of cristae formation (3)
